# maps

Organism: Homo sapiens
Source: Harmonizome dataset Phosphosite Textmining Biological Term Annotations
Set type: biological term
Association: protein-biological term associations by occurrence of biological term in abstracts of publications describing phosphosite on protein
Measurement: association by text-mining

Genes (76):
PRL, PPP1R1B, TOPORS, STAT1, CALD1, TOP2B, DSP, NCF4, SYN3, PLA2G4A, MAPT, STC2, CHRNA4, SPN, RAF1, MARK2, PDC, NUP210, IRS1, CDKN1B, NFKBIA, GJA1, CDKN1A, APOA1, H3-3A,
NR3C1, EIF4G1, CSNK2B, EGFR, CAMK2A, POLR2A, ITPR1, INSR, FSHR, MYLK, MPZ, GRIA1, PSTPIP1, CACNB2, PTPN6, KRT8, GAB1, CCND3, SLC4A1, NPR1, RGCC, TP53, ARHGEF2, HNRNPA1, RET,
PER2, GP1BB, VIM, MAPK1, MAP3K11, PRKD1, RPS6, PDGFRB, RYR1, CDC34, MARK1, ZAP70, PDX1, MAP2, CALM1, NR3C2, MAPK3, MDM2, HSF1, CTNND1, AQP4, PTPN1, NEFL, TPT1, HMGN2,
SRC
